Organism: Homo sapiens
Source: miEAA, miRPathDB Reactome mature

microRNAs (1):
- hsa-miR-335-5p

microRNA set: CD22 mediated BCR regulation
